Organism: Homo sapiens
Source: Enrichr library Rare Diseases AutoRIF Gene Lists
Set type: genes associated with a disease
Resource: https://amp.pharm.mssm.edu/geneshot/

Genes (106):
GAN, DDC, CAST, PAH, SP1, SLC30A8, KY, FOS, APP, PALM, ERG, VIT, BCR, VDR, ALAD, NQO1, F2, CA3, NOS2, TG, CHIA, PSD, CD4, AGA, PTGS2,
REN, B2M, HGS, CFP, MSN, MALL, DDT, GPI, CHAT, PRL, CAD, ECD, MARCO, IDE, CA2, CYP1A1, SLC30A10, ANG, FAS, PTH, C6, HP, GSTP1, CA1, GLA,
POLE, TLE5, BID, HBM, TNF, BDNF, PRKN, CASP3, SRI, GSTM1, ARC, C3, G6PD, MAK, MBP, GALE, BCL2L1, ADM, CRP, ATP13A2, BCL2, SLC39A8, GFAP, PLAA, RHO,
FRY, PCNA, GSTT1, HEBP1, GPT, SOD1, CIT, NES, HFE, BAX, UBC, NFE2L2, LPO, TANK, EPO, AFP, NGF, AIP, BAD, NOS3, ITCH, TOX, HMOX1, MAL, KIT,
ABR, CD2, APOE, INVS, ALB, CARS1

Gene set: Heavy metal poisoning
